Organism: Homo sapiens
Source: miEAA, NPInter mature

microRNAs (1):
hsa-miR-106a-3p

microRNA set: AC005971.3
